# increased chromosomal translocation

Organism: Schizosaccharomyces pombe
Source: PomBase single-locus phenotype annotations

A cell phenotype in which chromosomal translocations occur more frequently than in wild type cells. In a chromosomal translocation, chromosome parts are exchanged between non-homologous chromosomes.

Genes whose perturbation gives this phenotype (2):
- rad3 (ATR checkpoint kinase Rad3): rad3delta (deletion, gel electrophoresis) PMID:18923422
- rqh1 (RecQ type DNA helicase Rqh1): rqh1delta (deletion, gel electrophoresis) PMID:25313826

Identifier: FYPO:0001741
Synonyms: increased occurrence of chromosomal translocation
Parent terms: is a increased gross chromosomal rearrangement
